Gene list: REST_PFSK-1_hg19_4 (part 2 of 2)
Species: Homo sapiens
Database: Harmonizome dataset ENCODE Transcription Factor Binding Site Profiles
Set type: transcription factor binding site profile
Association: gene-transcription factor binding site profile associations by binding of transcription factor near transcription start site of gene in cell line
Measurement: transcription factor DNA-binding by ChIP-seq

Genes, continued:
PCNT, UBAP1, EXOSC2, MRPL12, SH2B1, MIR191, PRLHR, SFPQ, NOP14-AS1, ZNF473, COL1A2, SYT6, LMTK2, SCAP, RPS23, COMT, SNORD104, GPHRB, STT3B, TDG, SDHC, KCNE4, UVRAG, ZNF33B, SPRYD4,
SFXN1, SNHG29, SPATS2, CNRIP1, TMEM229A, L3HYPDH, SNORA67, PHF5A, TXNL1, CCDC82, SERAC1, PDIA6, TIMM8B, UBOX5, ZNF826P, TMEM43, SDHA, IREB2, FAM76B, MTMR2, MIR639, HNRNPU, H4C2, UBE2S, MIR1253,
CD2AP, PARD6A, DEDD2, NDUFS6, GID4, PPP5C, NEMF, FIP1L1, DOLK, XYLT2, CRIPT, TOR1A, TM4SF1, ADPRM, MEMO1, SS18L1, FNDC8, TP53BP2, CDK13, HS3ST2, PIGF, UBE2A, ZMYM6, SSU72, MEIS2,
EYA1, HCG11, PPAT, UCN, SLC49A4, TIGD3, MRPL58, FRG1, PDE3A, UBE2L3, MIR425, TBC1D13, SEPTIN7, MIR124-3, YBX1, ERMARD, SNORD74, SIRT7, JRKL, PCSK1N, PSMB4, WNK1, ZSWIM6, CBLL1, PLEKHF1,
NUP160, DTL, QRSL1, ARHGAP5, ANKS1A, PCOLCE, THAP7, KDM1A, WDR20, BDNF-AS, RPL23A, KDSR, SUGP1, U2AF2, PRKRIP1, RPS10, ST20, PFN1, LIPA, FLRT3, MYEOV, KIF2A, APP, TRAF7, NFKB2,
PXMP2, LHX1, BLTP3B, AP2S1, FAM234B, DUS4L, MIR4687, TOMM40L, SAP30, RNF114, CCT6A, LRRC46, LY6E, CPLX3, NBN, MIR1204, TRMU, MORF4L1, KIFBP, POFUT1, CXCL12, KBTBD4, NFKBIA, EDN1, FAM227B,
SNHG8, PRKDC, IL4I1, SLC33A2, NUP214, YTHDF2, TRIB2, PSCA, FKBP3, KCNQ5, DYNLT2, SRBD1, OXR1, HPS5, ZC3H6, ZNF207, RCC1L, YIPF6, H3C4, GJA10, UBE2G1, POLR1B, APLN, SLC35F4, PTCD3,
PSMB3, CFAP418, H2BC7, RAB6A, MIR3661, FBXL16, NDUFA3, SNHG3, UPP1, RNF207, SIRT3, EBPL, ABLIM2, PDE2A, NDUFS3, RASA1, ZFC3H1, MIR3650, SSR1, AGO1, CENPH, CTBP1, RNF149, RABL6, LAP3,
HNRNPDL, ST20-AS1, ZNF566, CD68, ISG20, SNORD55, MRPL48, FMC1, DPH6, NXF1, MID1, ARPC2, ZNF814, AKIRIN1, PNPO, ARID5A, HNRNPH1, RPL32, SLC45A4, SNX17, LAMA4, EXT2, BRWD1, EIF4B, RNF222,
FNTA, ZNF721, ZNF689, CCT3, CHRM5, APMAP, PPP2CA, DPM3, SNHG9, LAYN, FBL, TRAPPC13, SKP2, SAFB2, RASL11A, GCN1, THUMPD2, RRM1, DBX1, SEC24C, KLHL22, TSACC, RAB3C, DBI, SNORA17A,
SNF8, DDX59, GPR3, DNM3, DDX20, SPINT3, PACSIN2, RTEL1-TNFRSF6B, NDST2, DISP3, MED9, GSK3B, SCRT2, CDC42EP1, NDUFA9, MIR3939, H2BC15, CRLS1, APPBP2, UBR4, DPY19L3, ACAD10, MRTFA, NKAP, CHMP2A,
PTGR2, RPL7L1, MANEAL, SLC26A4, KIF22, GMFB, H2BC26, ZFP91, MTIF2, POLI, FAM8A1, WDR35, IGFBP4, C15orf61, HSD17B11, ZCCHC3, DPP8, ARID4A, TCF25, PMPCA, AP3S1, CDC123, C1orf122, TRAK2, IQGAP1,
SYDE1, MDC1, HDLBP, NES, EML2, OGFOD3, CA5BP1, KLHL17, GTPBP10, ENO1, PEX6, UNC80, SNORD45C, PLAGL2, QDPR, PRMT8, LZTR1, DPY30, CHRNA9, NFYC, DENND6B, MED1, SPOPL, PXT1, PKM,
PYM1, NANS, ASAH1, DGAT1, PAGR1, FH, SYNDIG1L, CYB561A3, RELB, EEF1D, LOC286059, SMCR8, EBF1, ATF5, LOC100288911, FBXO30, CDH4, RXFP3, MIR3188, STMN3, PRKAR1A, ABHD5, RPL38, ARHGDIB, ZKSCAN4,
CPNE9, TSR3, SERTAD2, PCTP, AP4B1, ASCL4, WDR55, MIR2682, DDX27, MINDY2, RABGGTB, RPH3A, FAHD2A, UNC50, CPLX1, NDUFB10, SERPINC1, ATXN2, SST, EXOC3, RDH10, ACSL6, SUPT7L, PKNOX2, SLC39A14,
NANP, GAK, GLCE, RASA3, EXD1, RERE, FBXO15, DPAGT1, EIF2AK3, RPS25, SNORD26, RPS12, RBM7, TIRAP, PCMTD1, LOC153684, SSBP3, CCT6A2P, SFT2D2, TSSK6, NOA1, ZFAS1, KDM2B, TOMM5, ZNF664-RFLNA,
RAD23A, ELP2, MAPK8IP1, MYO1A, AKAP17A, OAZ1, MOB1B, HHATL, LOC100240734, HRH3, RIMS1, OR2Z1, NUDT12, IKBKE, ICMT, MIR124-2, ENTR1, IGF2R, ZNF830, UBE2Q1, CDK5R1, SNORD96A, EXOSC6, HTR1A, BOD1L1,
NDUFA12, LOC100288181, FERD3L, NAF1, SAMD4B, SEPHS1, CCDC97, UPF1, DLGAP1, SPRTN, UFL1, SGTB, ADAM15, SEC31A, ANKRD24, CLDND1, SLC22A4, HCN3, LPIN1, MRPL21, PSMA7, MED11, NLRP6, SMG5, ZGPAT,
HOOK2, KCTD13, RNF11, UBLCP1, STK10, NME2, PDIK1L, ETS2, TUBE1, CSNK1G3, CRLF3, INTS11, MIR137, POLR3G, GGA3, PCSK7, SNORA84, HCN1, SMARCC2, C8orf82, GATD1, HDAC3, DKK3, FLJ42351, INTS2,
TRIP4, NCBP3, PPP1R9B, MSI2, SMCO4, PRPF31, CDT1, NKIRAS1, GPN2, COA5, TMEM203, TBC1D15, RUNDC3A, FAM13C, MRPL40, PSMA2, PGS1, RNU6ATAC, RRP15, TTC9C, ZHX1-C8orf76, SCGN, ATP5MG, GABPB1-IT1, ATG9A,
NDUFAF1, BACC1, TXNRD2, ZNF35, SUDS3, U2AF1, HACE1, RRP1B, NOL11, AARS2, TRPT1, LRFN2, TUBA1C, TIGD4, H2AZ2, SNHG4, STK3, HSBP1, PITHD1, DCAF13, RARS2, PTP4A1, EIF4EBP1, GJD2, CPSF1,
GIT1, RSRC2, GET4, PENK, TAF13, RWDD4, PRTG, ZNF121, PC, CCDC127, CLEC10A, RNPC3, USP20, ANKH, ANXA2R, MAPK7, RP9, ACOT13, CCDC59, IWS1, MIR19B1, ACBD6, RBM12B-AS1, GRIK2, MIR1245B,
XPO6, CLN3, GLRA3, IER5, GMEB2, TRIM24, C11ORF48, PDS5B, SNORD75, PEX13, RPL37A, CECR3, NUP35, MPPE1, NRBP1, AANAT, MARCHF3, CHP1, SYT4, ARL6IP6, LOC100131564, RAB2A, AKR7A2, MTRFR, ACVR1C,
THAP1, ZNF23, NUP133, PSMD5, LENG8, RFC2, MTFP1, SRCAP, FAM149B1, FCGR2A, DNAAF5, COMMD4, BAG3, PCF11, ZDHHC16, XRCC5, CPSF2, SMARCD2, AEBP2, RAB43, FBXW5, ANGPT2, SRD5A1, MOSMO, TSEN2,
BCLAF1, FNDC3B, CYP4F35P, POLR1H, HMGA2, PITPNC1, H2AC7, MSH6, MRPL16, UBE3D, GSTCD, MAD2L1, RELA, MTFR2, IGF1R, TUBGCP3, EIF3G, RBX1, GID8, AUNIP, CEBPD, KDM5A, DLG2, NSFL1C, ATG5,
ERI1, SERPINH1, ETV5, THEM6, NCLN, INA, LINC01465, STX6, STX16, LAMP5, FABP5P3, MIR18A, OSBPL8, H3-3A, PITPNA, WDR77, RPP38, ALKBH4, SIRT1, METRNL, LOC100288069, NR4A3, COPS5, SDF2, MED20,
ORAI1, PRP4K, RPS15, FAF1, ID4, TMEM120A, NEFM, DSTYK, ADAT2, GPR26, SEC14L1, LARS1, ZNF767P, UBTD1, LAMB3, DDX11, ATL3, KCTD10, MAFG, C18ORF21, ZDHHC6, ROBO3, FLJ13224, KIF4A, RMND1,
NEURL2, VMP1, API5, ATG4C, RPS29, FGFBP3, POLDIP3, CCDC8, PODXL2, UGCG, COX15, SPAG7, COMMD10, AGPAT4, HMGCR, SHC3, MYC, SERBP1, TXNDC17, ABT1, COA1, RAB37, SORCS1, ELK3, HDDC2,
TXNL4A, TRAM1, PUS3, RPS5, UBFD1, ZNHIT1, MRPL10, H2AC6, LY6E-DT, SPATC1, BFAR, FAM184A, ZFAND6, SLC39A13, RNF167, GPN3, PSMC2, GMCL1, BDKRB2, USP6NL, KRTAP4-9, PCLAF, MIR3154, KLHL14, STX12,
ENO1-AS1, IKBKG, ELOVL2, PLAG1, KRT10-AS1, AGGF1, JOSD2, SUPT5H, MRPL18, SNRNP70, VPS9D1, ZNF837, TADA2A, TARS1, MEX3D, POFUT2, CNOT6, MED28, HNRNPA1, HPS4, AFF4, C8G, TONSL, SLC30A6, ZDHHC17,
METAP2, MIR3193, SIPA1, BBS1, UBE2K, CAPZA1, UBXN2A, THAP2, ANKRD34C, CEP95, RFXANK, SMCHD1, EIF5B, EPS8, IPO7, NMRAL1, MIR3692, NOP56, EPRS1, TMEM242, HELLS, DNAAF8, PPP4R1L, XKR9, HES1,
PYY, MTCH1, EXOSC3, CIAO2A, MIR100HG, WDR11, CRK, TBCE, PI15, GABPB1, SEC61G, UCK2, SUGT1, ANAPC15, FJX1, BPIFA4P, TBL3, HBEGF, CDC42SE1, PHYHIPL, ARRB1, MIS12, HADHB, MBLAC1, CD164,
PIAS1, RPL41, P2RX7, CSAD, ASXL2, EEIG1, VDR, XPOT, TAF1, RTEL1, CCNT1, TNFRSF10B, MIR4469, CYB5D2, THBS3, RFX4, MED18, ABCB10, MED8, KDM5C, YIPF2, SPIRE1, CNOT2, CTHRC1, SNORA7A,
ACP1, MRPL1, EID2, GIT2, SLC25A32, MYBBP1A, DNAJB12, SF3B1, STK32B, MKRN2, ANAPC5, MESP1, ZNF195, SNORD88A, SPPL2B, MMADHC, CSRNP2, AMER3, MAU2, LOC145783, PDZD11, IL6ST, KCTD18, RCHY1, SLC30A5,
DHRS11, CTPS1, PBDC1, MRPL39, HPD, SNORD12C, REPS1, CADM1, ARMCX5-GPRASP2, NSUN2, ATP5PO, R3HCC1, SNRPG, B4GALNT1, TXNDC15, DDX54, CHKB, OGFOD1, GPC6, GTF2A1, TRMT13, BTAF1, C19orf47, LOC100507501, ARL14EP,
NUFIP2, SNRPD3, TMEM60, GOT1, KCNK3, RBM45, SECISBP2L, HNRNPF, SHROOM4, ANAPC1, TRIM16, KDM8, C9orf43, LAPTM4A, ATIC, LHFPL4, NARS1, NR2F1, MED26, CBX5, PLAUR, UQCC6, TBC1D31, MALT1, ARR3,
TUBB3, PCNA-AS1, LMNA, HELQ, MRPL15, SNORD77, BLOC1S5, SLU7, PLK3, DNAJB11, PPP1CB, SLEAR, SMAD6, FADS1, FANCA, MZT2B, FNBP4, BICDL1, IRF2BPL, LINC00313, RBM39, AGK, TRIB1, MRPS5, KLC1,
COX20, TTC21B, EIF2B4, RAB22A, POLR3B, SKIC8, MRPL27, PTPMT1, BPGM, EEF1G, SNHG15, SNORD58B, FXR2, POP1, MIR132, FKBP9, NUP50, C19orf12, PCYOX1, ZEB1, KRABD5, STX18, SMARCC1, BRINP1, KCNH7,
GNB1, SSX2IP, POLR2K, MRPL55, GNG4, DNAJC24, RPL30, ZNF280D, ENOPH1, DTYMK, PVT1, XPR1, ASB3, BYSL, CEP76, GLI4, GNB2, USE1, NDUFAF7, CTSA, FBXO33, TOP2A, NUDCD2, SLC35B3, ABI1,
GPC5, COQ2, TMEM87A, RPL11, SNRNP35, AGAP11, DXO, DDX41, TKT, LOC652276, CYB5R4, ADGRA2, LOC100507346, MRPL11, PMAIP1, DCTN6, CHRNA2, FLVCR1-DT, KCTD7, EWSR1, RMI1, BZW2, NAP1L1, ATP1A1, MTR,
STYXL1, ORMDL1, ANKRD40, DUS1L, NBEAL2, APLP1, C1orf74, YWHAH, TRIM4, EED, WFS1, TPCN1, SNORD34, OXLD1, LUC7L2, RPL5, KCTD2, ASB13, ROPN1L, CENPB, SOCS3, INTS14, RPS24, XPO1, SCARA3,
SLC25A13, SPATA2, RBM12, ACIN1, OGFOD2, SLC3A2, BRF2, MTFMT, PRMT9, LEMD3, SEC22B, RIN1, GTF2H1, MAP2K5, KXD1, MAZ, RPUSD4, ANAPC11, UBE2N, FTSJ3, COLGALT2, LOC728175, CPNE8, FAM91A1, TMX2-CTNND1,
MLX, XTBD1, TM2D1, SCRT1, SRSF7, MIR1245A, DHX57, PDRG1, ANKRD42, IFNAR1, CORO1C, PIGH, ATP5F1B, PRADC1, VTRNA1-1, SF3B6, OLMALINC, MGAT2, ZFAND1, ART4, SNORA24, INTS6, SMC4, CYC1, FAM24B-CUZD1,
PNPT1, PCDH8, TSG101, TIMELESS, AURKB, TMEM18, ITGAV, MXD1, FEM1C, RGS2, TAF5L, DRC8, LAPTM4B, TMEM33, NDUFA13, PCBD1, POLR3D, SOD1, MIEN1, RFPL4B, NELFA, VPS13B, USP28, GPR78, PTCD2,
ADIPOR2, PRG3, UQCRH, ATXN7L3, VGF, TMA7, ITGB1BP1, GRK5, NF1, GOLGA2, TUSC3, VWA5A, SLC6A17, SEPTIN2, MYL6, YTHDF3, DZIP3, TOPORS, AKAP13, DUS2, CTTNBP2NL, ZWILCH, AP3D1, HPS3, ISCU,
CCT8, NOP58, BSN-DT, DMTF1, WARS2, ELOVL1, TLCD5, COX16, JUN, TPI1, GTF3C2, NDC80, ARL2-SNX15, CATSPERZ, TAF12, CHRNB2, DPY19L4, GDPD4, TSPAN7, NENF, MIR4638, RPS15A, MAF1, PSMB10, TEX30,
RWDD2B, ALK, HCFC1, TARBP1, DISP2, ADAMTS10, HNRNPUL2-BSCL2, ITGB1, ZNF622, WDR36, POLR2J4, CUEDC2, TRIP11, CRBN, TATDN1, IST1, LUZP1, LOC143666, COMMD9, MEF2A, OOEP, HPCAL4, UBB, ZBTB45, MRPL36,
DESI1, GALNT13, CTCF, GPRC5A, AFG2B, COPE, MPHOSPH10, TP53I13, UQCRFS1, NCOA6, RPS3, ADAMTS3, RNF214, LINC01011, ZNF92, SNORA14B, IFT80, ZNF322, MTBP, CYP2S1, CRTC1, ENY2, NCOA7, MARCHF11, LETM1,
YME1L1, SGCD, CDK5R2, CEBPZ, SIRT5, MARCHF4, SRRM2, DCP1A, ELP4, MRPL22, OTUD7B, ZNF669, SMG9, TSLIG3B, GAD1, MIR1284, SPR, SCARNA17, CCDC107, GLYR1, MIR575, SRSF11, TBK1, CELF4, SCYL1,
RELL2, C5orf24, PCNA, SNORD61, PPIA, MAP3K7, ZPR1, PRKCD, TNS2, SPTAN1, PSMD6, PRR12, DLG4, TAF8, MRPL47, SNORD44, CAMK2N2, NOCT, CEP43, UBAC2, RPL12, PSMC5, ADCK5, DNER, NTPCR,
MGAT5B, RRM2, SNHG1, SKOR1, C11orf68, POLR2L, SNORA64, TIMM44, USP3, MIR378D2, WWC2, FASN, KRI1, ACAD8, ATG2A, PRMT3, SYN1, ARHGDIA, LRCH3, LOC399815, TSR1, DNAJC2, SLC35F5, CHCHD2, CYB5R3,
IER5L, EVA1B, MIR1292, SF3B2, MIR4462, TIMM13, NAT10, DHRS3, UBE2B, RMRP, POC1B, ZNF513, MPDU1, LPIN2, S100A13, DCAF7, NUP188, TAX1BP3, HNRNPLL, MINK1, ATL2, MTMR1, NUCKS1, PABPC1, RNF138P1,
ADSS2, CLPX, DEPDC4, PBX1, PDAP1, H4C3, GPATCH4, VDAC1, RNF146, SNX3, OR10A4, TLCD3B, MT2A, ANKRD26, GABPA, SLC37A4, SLC6A15, SGTA, CCM2, POLD3, LYSMD1, ATP5MF, DUSP4, LOC100505549, SEMA6C,
PRDX6, SDHD, NRSN1, GTPBP2, OS9, RRN3P2, CCDC121, SSR4P1, ATXN2L, HNRNPUL2, SMIM8, ST20-MTHFS, SETDB1, CCDC83, ALDH7A1, SCARNA16, GMPPA, CCDC7, WWC2-AS2, PPP1R42, ZNF251, ZNF789, SLCO1C1, MRPS10, KMT2E,
LLPH, PCLO, SGK3, SLC66A1, CITED2, AAMDC, PGAP1, PRMT7, NOP53, PCDH12, LOX, TRAPPC8, TRPM4, ERN1, TPT1, AKAP12, SNRPB, SEC11A, BSN, NUP62, MLLT10, MTA2, NNMT, ZNF551, MIR663A,
PHB2, SNORD27, LOC100289495, RETREG2, ZNF143, TMEM41B, ERLIN2, VEGFA, SDCBP, MIR150, ERCC5, KAT5, DUSP6, C1QTNF3, CROCC, SNRPD2, E4F1, ITIH1, UBE2J1, CAPRIN1, SLC44A1, VTRNA1-3, BTBD10, ZNF768, PDCD11,
MINDY1, RESP18, DMAC1, TMEM177, FLCN, TIAL1, ATAD2B, HSPA5, NRBP2, WDR44, APC, RBM27, NPDC1, PTPN9, LMO4, EIF1AD, CHKA, SSNA1, SHMT2, ID3, FBXL17, N4BP2, C19orf25, RDX, CEP15,
ZBTB41, NFKBIL1, COG5, INKA2, OLFM2, MIR1282, ZNF565, COQ3, NRIP1, TTC32, H4C5, NDUFB5, RRP1, UTS2B, CAMSAP2, GGNBP2, SPAST, DDX49, TRAM2, SLC25A51, GRHPR, MRPL4, VPS28, ARF6, CRIP2,
WASHC2A, BOLA3-DT, INO80, KCNK12, MTF2, TRA2B, EXOSC10, TRIM23, DDX39A, WSB1, PTMA, CYP27C1, SPOP, GDF9, MLF2, NME1, ZDHHC5, RPRD2, TTC5, KAT7, NPM1, EIF2B1, PSMD13, SUCLG1, TSNAX,
RBMS1, ACTG1, LOC100132356, CPSF3, CYREN, PPT1, NOL10, RAB8B, TIMM21, EIF2S1, ALYREF, BABAM2, EGR4, ANKRD13C-DT, LONP1, CCDC124, TTC13, LOC200726, HES6, MIR3649, ECD, CNOT3, RPL3, SNORD35B, TNFSF15,
SNORD48, MCL1, ZNF317, ARMC5, TIMM10, MLXIP, RPS27L, RPS2, RPUSD2, POLE, UBE3C, PDIA4, MRPS24, HAUS7, ZC3H7A, MSANTD2, C2CD4C, DHX9, TMEM183A, CACNG2, POLR2M, MIR320A, EPS15, SLC15A4, PCDH19,
CARS1, SNORD12B, LYPLA1, GNAO1, MTMR10, NFKB1, THYN1, UQCC1, ENAH, BCL9, TMEM134, VPS26C, COP1, CAT, RNU11, RPS20, ISL2, MRPL9, YTHDC2, MCPH1, GABRD, LOC647323, WRAP53, TAF2, MIR4651,
TTC17, SLC35A4, CACNG3, ZNF197, GADD45B, UGP2, TRAPPC10, MRPS35, MOSPD1, ZNF487, ATP6V1C1, ALG14, ARHGAP12, LIAS, MIRLET7I, PCSK1, GRID1, KCNC2, ZNF93, NCKIPSD, MIR219A2, CBS, SLC25A22, TMEM126A, MAT2A,
PLEKHG2, TFAP4, TBCCD1, CRELD2, OIP5-AS1, PCDHA13, UBE2D4, MAEA, ACY1, MIR632, MUL1, PBLD, KIAA0232, LAMC1, NPHP3-ACAD11, EPM2A, UBE2D1, PPM1D, TALDO1, BSG, POLR1E, TUT4, SF3B3, TMEM131L, CCDC88A,
PLEKHB2, RAB3GAP2, VMAC, EPC2, SMAD4, IMP3, MESD, C9orf72, CHSY1, SNRPE, PDP1, VTI1A, EPHX1, RTN4IP1, ALG8, ITSN1, EIF3J, DNMT1, EIF2B5, PEPD, LMBR1L, SBDSP1, MIR155, NPLOC4, MPLKIP,
NASP, RPS28, LRRC49, B2M, EIF3E, GNPNAT1, BAG2, KLHL21, LIN28A, KLHL10, IFI16, IER2, RACK1, PCCA, MAST2, SLC71A1, EMILIN1, SLC1A4, HIVEP1, CUL5, MARCKS, WASHC4, ZHX1, MBD3, KLHL2,
LSM4, PSPC1, SLC39A9, PEX14, ASH1L, NAT14, GABRR1, GAS5, HSP90AA1, ZBTB25, CREG2, MAPK11, DPP10, GRM1, PNRC1, EXOC3-AS1, MRPL38, CHRNA5, MARS1, IFITM2, CXCL8, BLOC1S5-TXNDC5, PLEKHM3, GTF3C5, POP7,
METTL4, SRSF6, CRYBB2P1, LOC100130691, MIR1915HG, LRRIQ1, GFER, ZSCAN22, SUB1, HPF1, NCAPH, NADK2, TBC1D19, NEK1, ATG14, NCOR1, MALAT1, RIC8A, EFNA1, SYT14, MIR4678, REV3L, H4C11, FAM3C, RPL27,
DYNC1LI2, PLIN1, HIF1A, GRPEL2, MXI1, SIGMAR1, NRSN2, STAT3, NDUFAF5, STX5, AHCTF1, ZNHIT6, TERF2IP, VAMP4, CSTB, SFT2D3, CAPNS1, MEX3B, CNTNAP2, FBXO5, NLE1, ZNF440, LINC00273, SNORD1C, KCTD5,
DDX3X, PIM3, DIP2A, PDXK, ZNHIT2, DNMBP-AS1, SSRP1, ARL4C, FOXK1, EPB41L2, B4GALT3, CSE1L, SEC23IP, NDUFAF8, WDFY1, VSTM2L, FBXL15, CES3, LRIG3, ZNF182, SNORD2, RPL7, CDKN2B, B3GALT6, PPARGC1A,
SNORA71D, HERPUD2, NDUFV3, SNX27, ZKSCAN2, PSMG1, RPS19, METTL5, TTC19, BTG1, KIAA0825, SUGCT, PPARD, SEC14L5, UVSSA, DAZAP2, E2F3, SLC38A2, CLIC4, LOC728752, TMEM196, SECISBP2, MIR17, ZSCAN30, JAGN1,
BAZ1B, SARAF, PIGG, ADPRS, TMEM216, HIPK3, PIERCE1, ZNF146, URB2, PIM1, NRXN1, LATS1, APBB1, LRRC8B, SNHG12, NCAPD3, SRP72, GDI2, PMPCB, SNX1, RPAP2, BATF2, PEBP1, EIF2AK4, ACSF3,
GUSB, DDX1, USP7, FDXACB1, TRIM8, H2BC17, SASS6, TAF5, FAM53C, RIC3, GOSR1, C10orf88, EZR, SRSF4, NELFCD, INTS7, H2BC21, LAMP1, OR4X2, GDAP1L1, TOP3A, ZNF564, DDI2, POLR1A, ZNF414,
STAT4, H4C8, SPG11, PHF21B, MAGOHB, CCDC34, SNORD42B, SGO2, CDH2, LOC100506023, GATC, GNL2, SLC39A10, SNORD50B, RBBP8, PTMS, PHAX, GAD2, TMEM205, GTF3C3, LZIC, IRX1, CACNB3, TRMT61A, OPTC,
LOC100129361, ATP6V0B, SAR1B, ZNF512, COG4, C9orf85, CCDC47, TIA1, RPSA, ODAD1, RPL17, NOAZFP, RTL8B, ANAPC7, TMEM132E, CDKAL1, B9D1, CTC1, LRP3, CYP20A1, MCM2, LOC100507634, DZANK1, SLC12A2, LRP6,
CHD2, AKAP1, PHLDA1, PPIB, SAMSN1, CLTA, PLD2, RPTOR, RAB41, MRPS28, ZNF598, PKNOX1, HECW2, TOMM7, THAP6, RSRP1, SLC4A1AP, OAF, TNPO1, SYNRG, SNORD45A, SUPT4H1, SNRPA1, ZSCAN25, ELP5,
ZBTB49, TM9SF3, DOCK5, ADCY6, VIP, SSBP1, SNORD76, WASH2P, RPL36, HNRNPM, EFR3A, SEZ6L, BCL2L13, CABP1, PCMT1, STAT5B, TLK2, MIR21, SMARCE1, DPM1, GABRB3, CPZ, LUC7L, FCRLB, SIX5,
HDAC2, NOC4L, HAPSTR1, SRPRA, TM9SF4, DNAJC30, SZT2, SUMF1, MARS2, DIRAS1, GLOD4, TEX10, PSMG2, SMURF2, CCT7, DRAP1, PRNP, GFM1, ACOX3, ZFPL1, RAD21-AS1, MAGI2, CDC73, MORN2, TRAPPC2L,
ABCC8, ARFGAP2, C3orf80, TRAPPC9, PTPA, DUSP28, KLF9, BORCS8-MEF2B, PAMR1, MRPL28, KIAA0753, ST7, KRR1, KCNH8, ARPP19, MRPL51, RNF135, HMGCS1, TMBIM6, SLBP, NUP88, RPL36A, PNRC2, TMEM256, ELL2,
POLR2B, WIPI2, SPIRE2, LNPEP, MYO19, DVL2, TMEM181, MACO1, YTHDC1, OR1E1, MCM8, NDEL1, OSGIN2, POLR3E, PRUNE1, GTF2H3, CSK, PTX3, MEIS1, METTL23, CFAP68, EIF4EBP2, OSTM1, TOMM22, ABTB2,
GHSR, ZFP36L2, CPLX2, KCNH6, RAB11A, TYMS, OMA1, TNFRSF12A, THOC5, LETMD1, LIX1L, DSN1, TRIAP1, SYNGR2, CD2BP2, SDE2, IER3IP1, ZNF792, TRIM9, ZNF827, ARL4A, GALNT4, CBLN4, AASDH, CTTN,
SLC35B1, RAI14, YBEY, PFDN2, PYGO2, SHBG, WDR17, FOXRED2, CISD2, RUVBL2, RRN3P1, APIP, GPRIN1, SLC35B2, ZNF501, SCARA5, MRPL3, GSTP1, TAF7, ZBED8L, RBM42, ENTPD5, ANP32E, SNORD25, SNAPC4,
RBM14, MGST3, LOC100506368, HS2ST1, GDF6, DCXR, NMNAT2, USP39, NTAQ1, MGAT4B, PSMC3IP, STRADA, ZCWPW1, ATF6, GTF3C6, GORASP1, POLR3F, BMS1, HSPD1, ENTPD4, GRWD1, CUL7, TENT5A, MAGEF1, TMEM120B,
FSAF1, COA7, KNTC1, GPN1, LRP4, TRIM41, SRFBP1, GLMN, DENND10, PIGL, PELP1, NHSL1, HMMR, MINPP1, RAB39A, GABRG2, NAT9, PPP2R3B, ZNF284, AFG3L2, DDX50, RPL9, ISY1, TTLL11, DNLZ,
NSL1, ALDH2, TOMM20, PGM2L1, DCDC1, VDAC2, SLC25A6, CWF19L1, NSMCE2, COL5A3, ARK2N, ZNF775, ZBTB17, TTPAL, EME1, LPGAT1, POLE3, GRB2, P4HA1, MRPL13, RADX, JRK, ONECUT2, OAS1, SLC8B1,
ZRANB2, HEATR5A, PAXBP1-AS1, SLC8A2, ZZZ3, ZNF496, ZNF85, MIR199B, MEGF8, ANKRD46, ANKFY1, MIR1908, ZNF655, PGAP2, MT1IP, SNRPC, SCRIB, BAG5, HARS1, CACTIN, HNRNPL, H1-4, KPNA5, TNFRSF14, CIRBP,
DPYD, GRAMD1C, FBXO22, ZNF664, MPC1, GNAO1-AS1, FKBP2, ZNF271P, RPL37, USPL1, S100A2, LIMD2, FDX1, CRAT, TMEM50B, ATP5MF-PTCD1, RGS5, H2AX, MGP, RAD51D, RPL35A, SNORA57, PMS2P5, ADAMTS1, VEZF1,
PSMG4, PNMA2, G6PC3, FAM24B, PKP2, LEPROTL1, LRFN3, TNKS, APAF1, DUSP1, EIF2A, DMWD, DNAJC7, COL5A2, CFLAR, BTBD17, TSR2, UQCR11, RPP30, H2AC21, NTSR2, GABARAP, RND3, QKI, PKN2,
ATP5PB, CREM, RPS13, ADARB2-AS1, ADPGK, TAF10, FANCC, AAAS, MRPS18C, PSMG3, ESYT1, DDX5, EXT1, SULT6B1, USP37, STIP1, MRPL52, FARSA, DDX25, GOLGA7B, IQSEC3, AIF1L, NIPSNAP2, COQ9, ATP2A2,
SCO2, TRPC4AP, ARFGEF1, MTX1, POLR2C, FAM174C, GFM2, PURA, CCNG1, ZBTB10, HERC1, ATP6V1G2, TMEM238, MIR1281, ATP6V1D, MARK3, ADIRF, UBP1, TRMO, ILF3, LNP1, CCDC50, BOP1, YRDC, STXBP4,
MTHFD1L, ASIC1, NFE2L1, UGGT1, IGHMBP2, ASPHD1, RABGAP1, GPR6, PCDHA12, NSA2, RPL13A, SLC7A6, PHF14, ALG3, GALE, CHMP6, BLOC1S6, RPLP1, SLC39A3, TCF12, MIR20A, CKLF-CMTM1, TMEM128, RHOB, SNORA10,
NUP85, TUBB4B, APBB3, FLJ30679, TRUB2, CALU, ZNF205, CDK19, SNORA9, PRKAG1, DBF4B, LOC100507053, UBXN4, CCT6B, PPM1G, TGFBRAP1, FGF12, ANAPC2, CIMIP5, PCDHGA4, SNORD18A, SLC38A12, MRPS15, PLEKHH3, JAK1,
AAGAB, RICTOR, MRFAP1, PTPRT, EIF3M, RPH3AL, GULP1, PIP4P2, SNORA6, MRPS34, CHGA, TMEM14C, PLOD3, GYPC, RNF121, RUFY2, ERCC6L, LRRC56, SNORD35A, KATNBL1, FN3KRP, HDAC4, MIR1224, PJA2, SPPL3,
DAB1, NT5DC3, CDCA7, SERINC4, NABP1, PEX5L, KIAA0319L, ANXA2, MAD2L1BP, VMA12, TUBA1B, RNF181, DDX55, MTREX, CYP26A1, ARMC1, FIGN, ARPC1A, AMZ2P1, SIGLEC15, SUPT3H, SBNO2, SS18, B4GALT7, RBM3,
PCED1A, KRT33A, NME1-NME2, DCLRE1B, CARD8, ECSIT, SCAMP5, ZBTB1, ETAA1, LRSAM1, TMEM214, HBS1L, BNIP2, PDIA3, GPBP1, CNOT11, MIR718, CARMIL3, CCDC137, BUD31, HMGB2, VSTM2A, METTL2A, EIF3L, ZC3H4,
SDF4, LINC01547, HEXIM2, SMAD3, ARL2, FBXL4, CREBL2, DAPK3, TMEM126B, CAMKV, LARP1B, ZNF791, MEIG1, DNPH1, CDC42, PODNL1, SH3YL1, MAP1S, TSPAN19, FAAP100, SNORA13, DIP2B, CHGB, CIB2, FOXJ3,
GAN, DCPH1, GRSF1, ANO3, TOMM70, GOLPH3, ICE1, RORA, PTPN2, HES3, NSG2, MTCL3, SKP1, GTPBP4, ZNF460, CNPY3, MRPS21, UBTF, ZC3H10, CPXM1, GPS2, RITA1, PSMA5, RFX3, MAK16,
ANKHD1-EIF4EBP3, C4orf33, WDCP, SDAD1, LIN7B, ARV1, SUV39H2, QSER1, RGL4, MIR3153, ANKRD11, FMR1, LINC00324, NALF2, COPS4, LOC642852, UBE2J2, HUS1, MTERF4, MFSD11, SLC67A2, DDX28, IBA57, DUSP10, CTNNA2,
ATG12, ZNF497, LOC644961, TXNDC5, WDR70, PRDX1, COA8, RPRD1A, SRRM3, TMEM101, NMNAT1, VDAC3, DDHD1, TUBGCP5
